# TG(18:1(11Z)/20:4(8Z,11Z,14Z,17Z)/22:5(4Z,7Z,10Z,13Z,16Z))

Organism: Homo sapiens
Source: Harmonizome dataset HMDB Metabolites of Enzymes
Set type: metabolite
Association: protein-metabolite associations by manual literature curation
Measurement: association by literature curation

Genes (34):
DGAT1, APOE, APOA1, PNPLA4, MGLL, CEL, MOGAT3, APOA4, PNLIPRP2, LIPA, LPL, APOA5, PLB1, CETP, PNLIPRP1, APOB, SLC27A1, CPT2, PNPLA3, P4HB, CPT1B, CPT1A, PNLIP, MOGAT2, APOC3,
LIPF, MOGAT1, CD36, MTTP, CES1, LIPG, LIPC, DGAT2, LIPE

Link: http://www.hmdb.ca/metabolites/HMDB49610
